# mitochondrial polycistronic RNA processing

Organism: Bos taurus
Source: Gene Ontology annotations
Aspect: biological process
Evidence codes: IEA electronic annotation

The conversion of polycistronic RNA transcribed from a mitochondrial genome into mono- or bi-cistronic RNAs.

Genes annotated directly (1):
- FASTKD5 (FAST kinase domains 5): involved in, IEA

Identifier: GO:0140040
Parent terms: is a mitochondrial RNA processing
